Transport of Mature mRNA derived from an Intron-Containing Transcript
Homo sapiens, miEAA, miRPathDB Reactome mature

microRNAs (19):
hsa-miR-5007-5p, hsa-miR-125b-5p, hsa-miR-3935, hsa-miR-186-5p, hsa-miR-517b-3p, hsa-miR-6730-5p, hsa-miR-376a-2-5p, hsa-miR-423-3p, hsa-miR-1180-3p, hsa-miR-15b-5p, hsa-miR-517c-3p, hsa-miR-8067, hsa-miR-30a-3p, hsa-miR-3161, hsa-miR-6508-5p, hsa-miR-615-3p, hsa-miR-517a-3p, hsa-miR-652-3p, hsa-miR-1-3p
